Set: SMAD2 protein complex
Species: Homo sapiens
Database: Enrichr library Jensen COMPARTMENTS
Set type: proteins located in a subcellular compartment
Resource: http://compartments.jensenlab.org/

Genes (54):
- SMAD6 (SMAD family member 6)
- SKIL (SKI like proto-oncogene)
- SMURF2 (SMAD specific E3 ubiquitin protein ligase 2)
- HSA-MIR-455-3P
- MIR137 (microRNA 137)
- SULF1 (sulfatase 1)
- GDF9 (growth differentiation factor 9)
- HSA-MIR-15B-5P
- HSA-MIR-10A-5P
- MT3 (metallothionein 3)
- CRTAP (cartilage associated protein)
- TGFB1 (transforming growth factor beta 1)
- HSA-LET-7D-5P
- RGS2 (regulator of G protein signaling 2)
- HSA-MIR-9-5P
- WNK4 (WNK lysine deficient protein kinase 4)
- HSA-MIR-128-3P
- HSA-MIR-18B-5P
- BEST1 (bestrophin 1)
- MMP13 (matrix metallopeptidase 13)
- CAGE1 (cancer antigen 1)
- SMAD4 (SMAD family member 4)
- SMAD3 (SMAD family member 3)
- HSA-MIR-155-5P
- MIR17HG (miR-17-92a-1 cluster host gene)
- HSA-MIR-200B-3P
- MAP2K1 (mitogen-activated protein kinase kinase 1)
- ZFYVE9 (zinc finger FYVE-type containing 9)
- ETV4 (ETS variant transcription factor 4)
- FOSB (FosB proto-oncogene, AP-1 transcription factor subunit)
- DUSP4 (dual specificity phosphatase 4)
- SAR1A (secretion associated Ras related GTPase 1A)
- CCN2 (cellular communication network factor 2)
- SLPI (secretory leukocyte peptidase inhibitor)
- HSA-MIR-181B-5P
- SARM1 (sterile alpha and TIR motif containing 1)
- TGFBR1 (transforming growth factor beta receptor 1)
- MAP3K1 (mitogen-activated protein kinase kinase kinase 1)
- HSA-MIR-145-5P
- HSA-MIR-153-3P
- SMAD2 (SMAD family member 2)
- HSA-MIR-10B-5P
- S100A8 (S100 calcium binding protein A8)
- SERPINE1 (serpin family E member 1)
- SAR1B (secretion associated Ras related GTPase 1B)
- FOXH1 (forkhead box H1)
- PTPRK (protein tyrosine phosphatase receptor type K)
- OGN (osteoglycin)
- WNK1 (WNK lysine deficient protein kinase 1)
- SMAD7 (SMAD family member 7)
- HDLBP (high density lipoprotein binding protein)
- GDF6 (growth differentiation factor 6)
- COL1A2 (collagen type I alpha 2 chain)
- CDC7 (cell division cycle 7)
